Set: NOSIP
Species: Homo sapiens
Database: Harmonizome dataset Pathway Commons Protein-Protein Interactions
Description: nitric oxide synthase interacting protein. The protein encoded by this gene may modulate the activity and localization of nitric oxide synthase (endothelial and neuronal) and thus nitric oxide production. Alternative splicing results in multiple transcript variants that encode the same protein. [provided by RefSeq, Aug 2012] (NCBI Entrez Gene Database, 51070)
Link: http://www.ncbi.nlm.nih.gov/gene/51070
Set type: interacting protein
Association: protein-protein associations from low-throughput or high-throughput protein-protein interaction data
Measurement: association by data aggregation

Genes (13):
CUL3, CDK2, UBC, HECW2, NOS1, DDX42, WWOX, EPOR, NOS3, KPNA1, BCAR3, HNF4A, SUMO2
